Organism: Homo sapiens
Source: Harmonizome dataset Allen Brain Atlas Prenatal Human Brain Tissue Gene Expression Profiles
Set type: tissue
Association: gene-tissue associations by differential expression of gene across tissues
Measurement: gene expression by microarray

High expression (713):
KCNJ4, LOC284912, CIDEA, MRPL40, H2AJ, RBPJP6, SLC22A10, TEX13B, CRIPAK, OSBPL6, FAM153A, ATXN10, BMS1P4, ATP2B2, FHIP2B, ABCA2, IL34, RBPJ, POU5F1, MYH13, CDH3, MGLL, CACNG7, WNT7B, GDPD4,
PLAUR, ATP2C2, NXPH3, TMEM171, MYOZ2, MICAL2, PLD4, OCA2, CABP1, HMG20A, SKIC2, KRTAP26-1, SPOP, ZDHHC22, COMMD2, FAM89B, FAM181B, NKX6-3, AGAP1, NPAS2, SF3B3, TMPRSS11E, GARNL3, WDR17, TLE4,
PDZD2, GABRG3, KRABD3, TMPRSS13, ZNF833P, EPB41L4A, BGLAP, PLEKHH2, BAIAP2, SIK1, SLIT1, SYT6, USP6NL, MCAT, FGF18, CD300C, ART3, GALNT13, EAF1, ZNHIT2, SOWAHB, PBOV1, LDAF1, OR10J3, LTC4S,
CIPC, HPS4, OSBPL10, GPR37, KAZN, GEMIN8P4, BACE2, LINC00615, MYL4, HINFP, MAN1B1, NAA11, NAAA, PLCL2, TTC9B, TRADD, FAM153B, ATG2A, FAM193B, UMODL1, STUM, HAS3, MEGF11, PAPPA2, TECPR2,
RNF125, NLGN1, LENG9, LOC100129291, INKA1, GPD1L, CT47A11, GNAL, ZNF317, SORCS1, GNAQ, DPP4, KCTD12, ADORA1, NAG18, ANKRD17, IL4R, TMEM63C, SCARB1, CMTM8, FBXW10, TMEM178A, GAGE6, IL4I1, VHL,
ZNF467, FSCN1, KCNK1, ARID3B, DHRS9, XPC, ITSN1, CYTH1, CSNK1D, ITGB2, GAGE12J, CRCT1, TIGD5, ATP8B4, EPHA8, FAM90A1, TSPYL5, RUFY4, PTPRU, CAMKK1, P2RX7, ULK3, QPCTL, DSCAML1, LGALSL,
OR10W1, COG1, GPR25, P2RY12, LORICRIN, SRP14P1, PADI2, GRIK3, FAM90A12, OR2M1P, TSKU, APOBEC3H, ADTRP, ZNF30, CCSAP, MYH2, HTR2B, PPP1R1B, CABP7, DRD4, ZNF34, RYR3, TTLL2, ELFN2, CFP,
GRM3, GRK2, ANKRD34A, ANKRD33B, GFRA4, ATRNL1, L1CAM, LYG2, PLK2, ARHGAP44, MGRN1, CCDC157, MAML2, PBX1, DIRAS1, CBS, CLRN2, WHR1, CABP2, MPP2, PPP1R2B, RHOG, ARFGAP2, MTERF4, OXLD1,
SLC18A1, ARL17A, DIP2A, NMT2, RPL24, ADM2, MUCL1, ZNF185, RPTOR, UBN2, ARHGAP42, ADAMTS20, ZNF324, TNP2, CD7, NUAK1, TULP2, VRK2, SIRT6, FFAR1, LRATD2, KCNJ12, STARD7-AS1, ST3GAL1, HS3ST4,
UBE2QL1, BIN2, ADRA2A, MRGPRF, COX7A1, PYHIN1, AFTPH, VPS33A, CLCN7, RNF112, IL9R, UPF1, ZFR2, PARP10, GUCA2A, LRRC4, SH3GL1, ELP3, TEX2, VAPB, PRRC2B, COLQ, NPR3, TAS2R1, OR5C1,
LY86, LPAR5, SOX15, C9orf163, PNPLA1, GET4, ALOX12B, POP1, CTNND2, TPT1, GDF7, EPOR, FGD1, DAP, PCSK5, SASH3, ASPHD2, SLC25A42, CPLX3, CORO1A, SETMAR, ZNF213, ANKS1B, LINC00242, HSPG2,
ADGRD2, ABI3, ZNF341, FBXW7, NGF, DENND5B, RPL23AP64, HCN4, RPL13AP3, LTB4R2, POMT1, SEL1L3, SPHK1, CSN3, NLRP11, GLG1, HCG27, PNMT, LBP, TCEAL1, ASTN2, LZTS1, PRSS56, RNASE7, TBX1,
OR5B17, NKD2, CHST13, LRRC37B, RGS9BP, TP53I11, KIT, DLEC1, RIMBP3, PSMB11, EPHX3, CRYM, OSBPL3, FRK, TRPM3, GARIN1A, CSF2RA, GPR34, MAGEA5P, FCGR1BP, GOLGA2P7, PCDH15, TERT, CCL22, LINC02908,
KRTAP5-6, SEMA4G, LINC01140, CYP2B6, TLR9, PIEZO2, GAPDHS, SLC25A52, MAPK14, SEMA3E, TMEM120B, CLIP2, BICDL2, CPNE5, KRT27, ZNF480, NOTUM, LONP1, MYOM2, MIDEAS, LOC643438, MARCHF4, ZNF862, PYY, MOGS,
DAZ1, CASKIN1, TSPYL1, CANT1, RPL10A, KCNMA1, OR4D10, CDK5R1, SYNDIG1, HCP5, CRPPA, D2HGDH, TMOD4, SSBP3, DHX29, HIGD1C, NID2, MYH4, C1QC, CD1D, PRR23A, ZNF385B, TMEM150B, NAT2, WNT4,
FANCL, FKBP5, NEURL2, LINC00663, IGF2-AS, HNRNPU, TREM1, GRID2, ZNF81, BEGAIN, SVOPL, CDR1, OLR1, FOXF1, MRGPRE, ZNF326, DCHS1, ZNF282, STT3B, SMCO4, KCNN2, ZDHHC9, GH2, ADGRB2, GUCA1B,
MYO1G, PARVG, TRRAP, FOXL2, MBD1, MYH1, SMARCA2, GPAT2, TMEM207, CALM3, TCHH, OR5K1, STARD13, JCAD, QDPR, KCTD1, KRTAP13-1, ALDOA, SLC39A4, HSPB9, ART5, HS3ST3B1, CASP16P, AFM, CDC42EP5,
SFMBT1, YWHAH-AS1, MAGEB18, SYP, RPL14, ZNF727, TRIM38, SPACA1, MTMR3, EFTUD2, KRTAP21-1, PDCD2L, EPOP, SATB1, STAB1, STAC2, KRTAP5-3, LRRC24, POLRMT, VSIG4, MAGEB3, FFAR2, CYSLTR2, SH2D7, DPH2,
SEMA4B, NBL1, ASB16, DLX4, PRECSIT, PGBD3, MTPN, CCDC174, TTC36, TSHZ3, CALM1, VHRT, FADS2, TYMP, CYP26A1, PRKCE, HRH2, CAMK2G, EBPL, OR2L8, KLHL32, C17orf107, BORCS8-MEF2B, SPSB1, CACNG3,
POLM, LINC02877, FAM81A, GAL3ST3, LASP1, GDPD5, NAT10, CREG1, FOLR2, IGSF21, HELZ2, CDH24, MESP1, MAGEE2, AFDN-DT, LOC441268, LOC100129138, KLHDC8B, NRSN1, PHGR1, NOL6, N4BP3, TLR7, BPIFA1, ZNF264,
ALOX12P2, FREY1, KNCN, HUWE1, AMOT, LCK, MYRF-AS1, TMEM132A, GLCE, MITF, EFCAB3, CRMA, GTF2IRD1, CYRIA, SOX30, ZFPM2, PPM1M, LOC729887, TSPAN1, DSG1, ANAPC1, DNHD1, ITPK1, ARL11, CEBPA,
XKR8, SOX18, LCE2C, CSH1, HIVEP1, IRF2BP2, PTPN6, FAT3, RASAL2, PAX8-AS1, ARL14, AIF1, IGSF3, CBX7, SIGLEC9, ZNF778, KCNG1, LRCH1, NR4A2, BUD23, LOC100130507, ATP6V0E2-AS1, FXYD6, NUMB, MYO18A,
RPRML, OR10H2, LOC729173, ZNF770, CD53, PSME3, SPPL2C, NPR1, KCNK12, TBR1, CAMK4, NFYC, EID3, GPR22, UGGT1, TFIP11, FICD, MRS2, ZNF517, CTLA4, MTHFD1L, SACK1E, TPTEP1, IGHMBP2, PRPF40B,
IGFBP3, LOC494141, NCKAP1, SIM2, LCE1B, B3GNT2, TEX264, CASP10, GIPR, LAPTM5, CCL24, CLPTM1L, MYO1E, BCL11A, SCGB3A2, EXTL1, LOC199882, CXCR5, SLC7A5, ZBTB22, NPR2, SPATA12, AIRE, NCF4, PCK2,
MYO5BP2, CD84, OPCML, WSCD2, SMURF1, SPG7, SDHB, CD68, PITPNM2, ZNF225, SEL1L2, RRN3P1, EFNA3, BRSK1, COLEC10, GTF3C1, CX3CR1, PTAFR, KDM2A, MMAA, GLIS3-AS1, NPM2, KHDRBS3, C6orf47, ZNF470,
ARHGAP30, HOXB-AS3, TIMP2, BICRA, SLC4A10, CCR1, PLEKHG6, KIRREL1, LAIR1, TIPE2, RPL13A, KLHDC7B, NDST2, CHPF2, IL27, SLFN12L, EMX1, CHRNA4, NR1H4, KRTAP10-3, SIGLEC8, GAS7, MEAK7, CLCN1, COL16A1,
RELT, LOC100132644, SPATA19, LLGL1, KLHL5, SUN5, SLC25A27, ADARB2-AS1, AVPR1A, ZP3, GRM2, PCDHGB1, RABEPK, IL1B, KRTAP15-1, CSGALNACT1, RNF44, PRR23B, GFER, DNM1P35, IGLL1, ESRP2, DEFB104A, HAVCR2, EFNA5,
SPATA31J1, EXOC3L4, CILK1, ASTN1, DGKH, USP32P1, PANK4, ACY3, KRT23, SOCS6, FAM234B, MYO5B, MROH7, WRAP73, TBC1D20, ERCC3, IGKV1D-8, UTP20, ARFGAP1, ZNF534, OCSTAMP, RPL4, NRL, SAMSN1, KDM6A,
CNDP2, SIGLEC14, BAG5, NOL12, PEX12, GRM6, XPO6, FLJ20712, INHBE, TMEM167B, MRC1, CLPX, PELI3

Low expression (523):
TMEM263, STK39, ZC2HC1A, SPAG9, PTPRK, SNCAIP, KLRG1, CATSPER2, CFAP144P1, GOLGA8EP, CFL2, MAPK4, NUDT15, DTNA, DHRS7B, EVI5, KLHL4, NR3C2, NKAPP1, NRP2, TMEM47, DHRS11, HDDC2, DNAJC4, VPS13B,
PDSS1, TIMCC, GOLGA8O, CAPRIN2, ING3, CHKA, CFAP69, GCNT2, CARF, TTC32, TXNRD3, FLRT3, LDLRAD3, GNA14, STEAP2, IRAK1BP1, JHY, SETD9, TARS1, RSPH1, ANG, RGS20, SLC25A15, MMAB, RORA,
CBR4, MIMS2, P2RY14, INSIG2, EFCAB11, VEGFB, DNAI4, PFN4, OPA1, CFAP410, DCUN1D4, SEPHS1, NLGN4X, FLVCR1-DT, GBE1, TPD52L1, TMEM267, ACADM, ARL4C, SPMIP4, LARP4, IFI44, APOM, SPACA6, TSN,
SMYD2, ZNF608, BRAP, LAMP1, PATJ, GPRC5B, BTBD7, NPAS3, TFDP2, CUL4B, CD59, UBE3C, UGGT2, FAXDC2, DDHD2, UBE2N, ZNF823, LRRN1, PTRH2, ULK4, CYP39A1, NBN, KCNMB2, CENATAC, ADAM17,
ZC3H14, RIOX2, ACADL, TIPARP, TMEM42, RAP1B, MGARP, CDK14, NSUN7, DENND1A, SLITRK2, AP1S2, SLC25A43, PCCA, SERTAD4-AS1, ATP10D, CHRFAM7A, EIF4G2, MTERF2, LPP, MYO1B, ITGAE, GPHRB, ENKUR, SEC31B,
MSH2, SLC25A21-AS1, LOC100287852, NRG1, PHYH, ZFP82, STK36, THAP6, SLC25A24, IMPACT, TYMSOS, CSNK1G3, HESX1, TRAM2-AS1, CAPS2, UGDH, TEX9, C12orf60, HOOK3, PLPP1, TTC21B, ABHD18, GDI2, GOLGB1, COMMD10,
FGF9, NXPH2, UBXN8, SOX9, OBI1, FAM86B3P, FAM185A, DCUN1D1, TASOR2, SPATA7, TIMCCP1, CTSL3P, ID4, GPATCH2, GPBP1L1, ULK2, SMIM15, ADAM9, CEMIP, BTG3, DHRS1, GTF2H3, ZFP90, LYPD6, PALLD,
FUT8, PPIP5K2, ZCCHC2, METTL15, DNAJC21, EPDR1, GTF2F2, COX11, CHORDC1, ZNF229, SCN11A, L3MBTL4, FAM182B, NPAT, ZNF536, SPMIP2, HSD17B11, SEZ6L, KCTD18, DAPK1, ZBED1, DCAF8, ZFAND4, OAZ3, MTRF1,
UBE2H, DNAJC27, TSPAN6, NMU, DDX52, FAM86C1P, SPATA18, PDZRN4, MGAT4C, DARS1, NTNG1, TMEM230, FGF2, RABGGTB, MDK, GLUL, CNTNAP2, ATG10, ST8SIA4, LOC554206, PCBD2, NGLY1, ZSCAN12, KLHL31, NDUFB3,
GEM, DNAH14, SUGT1, SMO, BORA, GRIK1, GCNA, ALDH7A1, LOC283701, RNASEL, SRGAP3, SFT2D1, ZNF618, NPY5R, THEM4, GLDC, ANGPT1, LOC653653, LEPROT, TCAIM, UBE2NL, B3GALNT2, MTHFD2L, PHLPP1, CTH,
DSE, CTSLP6, PCSK1, NHLRC3, OXR1, ARHGEF26, ACVR2A, SEPHS1P4, GFOD3P, PMS2P2, PEX2, HEMGN, BMS1, ASCC3, ENC1, MCM3, MCEE, MAPK10, SLC3A1, TCIM, SLC16A10, CREB1, TSEN15, GPR137B, RAB27A,
DHRS4-AS1, CENPL, LEPR, PLEKHG3, SPATS2L, NRARP, TMSB15B, CDC42EP4, CTSL, SNTA1, PMS2P1, PBX3, MTARC1, TMEM126B, LOC389895, KITLG, C21orf91, SPON1, CEP97, TMEM196, ZNF101, BHLHE40, KCTD8, PLCH1, PROX1,
BTN3A2, MTRF1L, CENPQ, ABT1, SLC2A10, USP24, RPP38-DT, SRI, ZNF449, MEIS1, FAR1, CAAP1, CREBL2, TRIM44, KMT5A, LOC730101, RBBP4, DNAJC25-GNG10, SRPX, PDGFD, RNF146, KLLN, RBM25, PCTP, ADSL,
KNSTRN, TAF1B, APH1A, CEP70, ANKRD13A, SACS, MRPS9, IFT56, GPX7, RCAN3, RAG1, FANCF, TPGS2, FAM86B1, ZIC5, ATP1B3, RPA4, ATR, PLSCR4, SH3RF1, ADGRA1, MMD2, FANCC, GMFB, GREB1,
PABIR3, ALG13, MXRA7, LOC100288911, ABTB2, RPS26, ZBTB8B, SPHAR, RARRES1, SHQ1, TBPL1, GCSH, TMEM107, RTL5, MBOAT1, TMEM64, FBXO5, S100A6, PRKRA, ATP5PD, RSRC1, PSAT1, BACH1, MBTPS2, MALT1,
SPG11, DNMT3B, RNF217, BTBD3, OXGR1, GRAMD1C, ANO10, GNG4, VSTM4, SDC2, AP3M2, CNMD, SLC25A13, LOC100147773, LRIT2, FUBP3, ARL5B, KCTD16, ZNF816, MELTF, NEK2, GPSM2, AHSA2P, FAM149B1, TET3,
RGS22, LANCL2, STAM, ERO1B, SECISBP2L, LRRC17, AR, PIGY, ADAMTS1, DIABLO, SLC39A10, URB1-DT, MEST, CTSK, CTNNAL1, TULP3, KNTC1, TMEM41B, CNTLN, PABIR2, CEP120, ANKS3, KDM5D, KIF1B, CD9,
PARP8, LRRC8A, IFT80, RWDD4, SYPL1, ZFP14, ALDH2, ABI1, NDUFAB1, YME1L1, HMCES, KHDC1, RELN, WDR86-AS1, CLDND1, GLRX3, NRN1L, LINC01590, SEC11A, CRIM1, FLJ37035, ZNF189, MRPS5, CHST4, ARPP19,
ANKRD6, ATP5F1E, PIKFYVE, NRBP2, GDAP1, ENPP1, PLEKHH3, CCDC150, LOC646999, C1orf198, LRRN3, CITED1, RIPK1, NOM1, MIA2, SMUG1, FKBP3, RCN2, SPEF2, PLS1, HDX, HDAC3, TNFRSF10B, GDPD3, IGSF11,
DNAJA1, CRYGS, ODAD2, WFIKKN2, PMS2P3, MAGEB16, SLC38A10, SALL2, SLC8A1, POT1, FBXL7, PEX11A, CXXC4, STOX1, CNOT11, ATP5PF, TMEM238, NTAN1, RSPH3, UBR2, LOC729973, CDO1, MTAP, EEIG1, LRRC28,
GLRA3, CLIP4, TAS2R43, DDX60, PLOD2, HLA-DQB1, PGK1, UBIAD1, MYH8, SLC26A10P, AQP6, LDLRAD4, CHSY1, FZD5, ZCCHC3, TGFBI, TMEM164, CIB2, SAPCD1, FBXO30, CYSTM1, LOC154761, YES1

Set: SP in ventromedial extrastriate cortex (VP)
